regulation of lymphocyte differentiation (GO:0045619)
Danio rerio, FishEnrichr library GO Biological Process GeneRIF Predicted zscore

Set type: genes predicted for the term from their co-expression with genes already linked to it

Genes (54):
ahr2 apoa4b.1 asah2 cav1 cd2ap cd36 cldn15lb csrp1a cyp3a65 dio1 dusp6 f10 fabp1b.1 fabp2 fabp6 fn1b gadd45aa gna12a gpx4a hes1 ifi30a igf2b igfbp1a ihha il1b
il6st irf3 kdm6ba klf6a lrp5 lyn macf1a mmp14b myo1b myo1cb myog notch3 optn pkz pmaip1 rgs2 rnf213a rpl22 rpl36 slc20a1b slc34a2a slc7a7 slco1d1 tm4sf4 tm4sf5
tmsb4x tnfb tnfrsf1a ush1c
